# Breast_cancer_cell_line

Organism: Homo sapiens
Source: Enrichr library Jensen TISSUES
Set type: genes or proteins expressed in a tissue or cell type
Resource: http://tissues.jensenlab.org/

Genes (227):
IGF2, XIAP, FASLG, LGALS4, SKP2, VDR, PXN, FLT1, MAPK8, HSPA4, ABCC1, AKT1, AR, CCNE1, CASP3, IGF1, PMAIP1, MUC1, SNAI1, STAT5A, ACSBG1, CCNB1, RARA, HDAC1, MCL1,
HSPB2-C11orf52, MAPK3, PRDX5, CDK1, PLK1, TIMP1, TYMS, SP1, PPIG, ETV4, S100A4, TFF1, CDK4, BUB1B, PRLR, CXCL12, CASP6, BCAR1, CASP9, CHEK2, CAV1, ERBB4, ZEB1, ODC1, BECN1,
HDAC6, TNFRSF10B, NCOR2, HSPB3, EGF, PARP1, STAT3, BRMS1, ABCB1, FASN, NME1, BLNK, KRT8, MAPK1, BCL2L11, CDK2, IL6, RPS6KB1, ALDH1A1, ATM, PTHLH, ALB, IGF1R, PPARG, H2AX,
HPGDS, EP300, SHC1, HSP90AA1, GRB7, JUN, CTSD, MET, ERBB3, NUCLEOLIN, CXCL8, HSA-MIR-10B-5P, TERT, CYP19A1, WNT1, MMP2, PTEN, BIRC3, FADD, MTOR, CYP1B1, AKR1B1, TNF, MAP2K1, MYC,
PELP1, PTGS2, EIF2AK3, PGR, FOS, CD44, CDK6, MAP2K7, CTNNB1, BRCA1, HSPB1, RB1, ESR1, CYP1A1, MMP9, CHEK1, GSTP1, EPCAM, CASP8, ESRRA, CCN5, BCL2L1, MMP14, KRT19, ETS1,
AREG, CSK, MIR7-3HG, VTN, MMP1, PRL, FGF2, TIMP2, GREB1, RAD51, MTDH, TP53, CDC42, AKT2, EIF4EBP1, NCOA3, SRC, ANXA5, BRCA2, HEATR6, F2, VEGFA, NME1-NME2, FOXA1, TGFB1,
LOX, PLAU, YBX1, ESR2, CDC25A, HSA-MIR-125B-5P, CCND1, NFKBIA, SERPINE1, NCOR1, INS, ERBB2, CDC25C, DNMT1, CDH1, TF, TMX2, RHOA, CASP7, EIF3A, JAK2, HSA-MIR-221-3P, MDM2, NOTCH1, GRB2,
FOXO3, CA9, BRMS1L, RAF1, SPAG17, EGFR, SERPINB5, PTPA, MX1, SMAD3, CXCR4, CDH2, CDKN1B, RHOC, TFAP2C, HRAS, KLK10, ITGA2, TOP2A, GADD45A, KDR, HSA-MIR-200C-3P, IGFBP3, HIF1A, CDKN1A,
VEGFC, CDKN2A, CYCS, SNAI2, CCNE2, PLAUR, IRS1, CTTN, BCAR3, TOP1, IGFBP5, PTK6, GPER1, CDH17, PLEKHB1, PRKDC, STAT5B, NME2, PTK2, PIK3CA, ABCG2, BIRC2, DIABLO, PHB2, HSPA5,
CFLAR, SMAD2
